Organism: Pseudomonas aeruginosa PAO1
Source: Gene Ontology annotations
Aspect: molecular function
Evidence codes: IBA biological aspect of ancestor; IDA direct assay; IEA electronic annotation

Genes annotated directly (2):
- fimV (motility protein FimV): enables, IDA PMID:21097635
- PA3110 (hypothetical protein): enables, IEA; IBA

Genes annotated directly: enables, IEA (6):
- PA0667 (hypothetical protein)
- PA4278 (hypothetical protein)
- PA5052 (hypothetical protein)
- xqhA (secretion protein XqhA)
- PA5037 (hypothetical protein)
- PA4000 (hypothetical protein)

GO term: peptidoglycan binding
Interacting selectively and non-covalently, in a non-covalent manner, with peptidoglycan, any of a class of glycoconjugates found in bacterial cell walls.
Identifier: GO:0042834
Parent terms: is a glycosaminoglycan binding
